Gene set: retrograde
Species: Homo sapiens
Database: Harmonizome dataset GeneRIF Biological Term Annotations
Set type: biological term
Association: gene-biological term associations from literature-supported statements describing functions of genes
Measurement: association by literature curation

Genes (106):
- STX6 (syntaxin 6)
- DCTN1 (dynactin subunit 1)
- ARF1 (ARF GTPase 1)
- TALDO1 (transaldolase 1)
- TMF1 (TATA element modulatory factor 1)
- IKBKB (inhibitor of nuclear factor kappa B kinase subunit beta)
- ARFGAP3 (ARF GTPase activating protein 3)
- FPR2 (formyl peptide receptor 2)
- GGA1 (golgi associated, gamma adaptin ear containing, ARF binding protein 1)
- ADAM10 (ADAM metallopeptidase domain 10)
- CLCN2 (chloride voltage-gated channel 2)
- TRPC4 (transient receptor potential cation channel subfamily C member 4)
- DNAH1 (dynein axonemal heavy chain 1)
- SPPL2A (signal peptide peptidase like 2A)
- VPS54 (VPS54 subunit of GARP complex)
- ANXA1 (annexin A1)
- ARL1 (ARF like GTPase 1)
- MAP6 (microtubule associated protein 6)
- HTT (huntingtin)
- SLC9A1 (solute carrier family 9 member A1)
- CLTC (clathrin heavy chain)
- IGF2R (insulin like growth factor 2 receptor)
- COPA (coat protein complex I subunit alpha)
- CMKLR1 (chemerin chemokine-like receptor 1)
- TMEM106B (transmembrane protein 106B)
- ANXA2 (annexin A2)
- VEGFA (vascular endothelial growth factor A)
- ABL1 (ABL proto-oncogene 1, non-receptor tyrosine kinase)
- TRIM27 (tripartite motif containing 27)
- DNAL4 (dynein axonemal light chain 4)
- TNFSF13B (TNF superfamily member 13b)
- ACTA1 (actin alpha 1, skeletal muscle)
- KIFAP3 (kinesin associated protein 3)
- PLA1A (phospholipase A1 member A)
- GOLGA4 (golgin A4)
- RAB6B (RAB6B, member RAS oncogene family)
- CLN3 (CLN3 lysosomal/endosomal transmembrane protein, battenin)
- EHD4 (EH domain containing 4)
- FASLG (Fas ligand)
- SNX4 (sorting nexin 4)
- VPS51 (VPS51 subunit of GARP complex)
- ARFRP1 (ARF related protein 1)
- HDAC6 (histone deacetylase 6)
- STX18 (syntaxin 18)
- YIPF5 (Yip1 domain family member 5)
- LIMK1 (LIM domain kinase 1)
- VPS53 (VPS53 subunit of GARP complex)
- CLINT1 (clathrin interactor 1)
- TMPRSS6 (transmembrane serine protease 6)
- NEO1 (neogenin 1)
- GPR32 (G protein-coupled receptor 32)
- ARFGAP2 (ARF GTPase activating protein 2)
- JUN (Jun proto-oncogene, AP-1 transcription factor subunit)
- PAK1 (p21 (RAC1) activated kinase 1)
- RAB6A (RAB6A, member RAS oncogene family)
- PMPCB (peptidase, mitochondrial processing subunit beta)
- BICD1 (BICD cargo adaptor 1)
- FAS (Fas cell surface death receptor)
- ATP5IF1 (ATP synthase inhibitory factor subunit 1)
- TP53 (tumor protein p53)
- CFTR (CF transmembrane conductance regulator)
- PMPCA (peptidase, mitochondrial processing subunit alpha)
- TP73 (tumor protein p73)
- CLTCL1 (clathrin heavy chain like 1)
- YWHAB (tyrosine 3-monooxygenase/tryptophan 5-monooxygenase activation protein beta)
- MAPT (microtubule associated protein tau)
- STX16 (syntaxin 16)
- GOLGA1 (golgin A1)
- AGAP2 (ArfGAP with GTPase domain, ankyrin repeat and PH domain 2)
- RAB11FIP1 (RAB11 family interacting protein 1)
- ARG2 (arginase 2)
- TBCE (tubulin folding cofactor E)
- NTRK2 (neurotrophic receptor tyrosine kinase 2)
- HSP90AA1 (heat shock protein 90 alpha family class A member 1)
- SNX6 (sorting nexin 6)
- PVR (PVR cell adhesion molecule)
- STX5 (syntaxin 5)
- SORT1 (sortilin 1)
- SOD1 (superoxide dismutase 1)
- RAB12 (RAB12, member RAS oncogene family)
- COG7 (component of oligomeric golgi complex 7)
- SLC6A4 (solute carrier family 6 member 4)
- ARFGAP1 (ARF GTPase activating protein 1)
- ARF4 (ARF GTPase 4)
- THBS1 (thrombospondin 1)
- COPE (coat protein complex I subunit epsilon)
- BACE1 (beta-secretase 1)
- COG6 (component of oligomeric golgi complex 6)
- TGOLN2 (trans-golgi network protein 2)
- MAGEL2 (MAGE family member L2)
- HCRT (hypocretin neuropeptide precursor)
- HJV (hemojuvelin BMP co-receptor)
- MLH1 (mutL homolog 1)
- PRSS2 (serine protease 2)
- TRIP11 (thyroid hormone receptor interactor 11)
- PIKFYVE (phosphoinositide kinase, FYVE-type zinc finger containing)
- APP (amyloid beta precursor protein)
- RNF126 (ring finger protein 126)
- VPS52 (VPS52 subunit of GARP complex)
- OCRL (OCRL inositol polyphosphate-5-phosphatase)
- RAB7B (RAB7B, member RAS oncogene family)
- PITPNB (phosphatidylinositol transfer protein beta)
- UCP2 (uncoupling protein 2)
- WDR19 (WD repeat domain 19)
- GADD45A (growth arrest and DNA damage inducible alpha)
- COG1 (component of oligomeric golgi complex 1)
